regulation of translational termination
Sus scrofa, Gene Ontology annotations

Any process that modulates the frequency, rate or extent of translational termination.

Identifier: GO:0006449
Parent terms: is a regulation of translation; is a regulation of protein-containing complex disassembly
Regulates: regulates translational termination
Child terms with annotated genes: positive regulation of translational termination (2)
Aspect: biological process
Evidence codes: IBA biological aspect of ancestor; IEA electronic annotation

Genes annotated directly (1):
- OGFOD1 (2-oxoglutarate and iron dependent oxygenase domain containing 1): involved in, IBA; IEA

Genes annotated directly: involved in, IEA (4):
SHFL, GSPT1, UPF1, ETF1

Further genes annotated to more specific terms (2):
EIF5A2, JMJD4
